# immunodeficiency 49

Organism: Xenopus tropicalis
Source: Alliance of Genome Resources disease annotations
Evidence codes: IEA electronic annotation

A T cell deficiency characterized by T cell lymphopenia, low T-cell receptor excision circles, impaired T-cell proliferative responses, dysmorphic facial features, hypotonia and severe global developmental delay that has material basis in heterozygous mutation in the BCL11B gene on chromosome 14q32.2.

Associated genes (1):
- bcl11b (BCL11B, BAF complex component): implicated via orthology, IEA based on BCL11B (Hsa)

Identifier: DOID:0111979
Synonyms: IMD49; SCID, T CELL-NEGATIVE, B CELL-POSITIVE, NK CELL-POSITIVE, WITH INTELLECTUAL DISABILITY, SPASTICITY, AND CRANIOFACIAL ABNORMALITIES; severe combined immunodeficiency 49; severe combined immunodeficiency, T-cell-negative, B-cell-positive, NK-cell-positive, with intellectual disability, spasticity, and craniofacial abnormalities
Parent terms: is a autosomal dominant disease; is a T cell deficiency; is a severe combined immunodeficiency
